CHEMBL75358
Homo sapiens, DSigDB

Evidence: Therapeutic Target Database

Inhibitor (5):
CHRM1, CHRM2, CHRM3, CHRM4, CHRM5
